Organism: Homo sapiens
Source: Harmonizome dataset NURSA Protein Complexes
Set type: protein complex
Association: protein-protein complex associations by identification of protein in complex recovered using IP-MS
Measurement: protein complex by immuno-precipitation followed by mass spectrometry

Genes (405):
AASDH, ABHD10, ACIN1, ACTB, ACTC1, ACTG2, ADAR, AHCTF1, AHNAK, AIFM1, ALDOA, ALYREF, ANKRD62, ANLN, ANXA1, ANXA2, ARHGEF2, ARHGEF26, ARHGEF6, ARHGEF7, ASPH, ATAD3A, ATAD3B, ATP2A1, ATP5F1C,
BABAM1, BABAM2, BARD1, BLM, BMS1, BRCA1, BRCA2, BRCC3, BRIP1, BRIX1, C1orf226, C4A, C4B, CABIN1, CANX, CCAR2, CCT8, CDC5L, CDCA5, CDK9, CDT1, CEP170, CHD8, CHMP5, CIT,
CKAP4, CKAP5, CLASP1, CLASP2, CLTC, CNOT1, COPZ1, CPS1, CPSF1, CPSF6, CPSF7, CREB1, CRMP1, CSTF2, CSTF2T, CSTF3, CYP2E1, DCD, DDB1, DDX17, DDX21, DDX23, DDX24, DDX3X, DDX3Y,
DDX5, DDX50, DDX52, DHX15, DHX9, DIAPH1, DIAPH3, DIDO1, DKC1, DNAH10, DNMT1, DNTTIP2, DPYSL2, DPYSL5, DSP, DYNC1H1, EBNA1BP2, ECT2, EEF1A1, EEF1A2, EFTUD2, EIF2S1, EIF3B, EIF4G1, ELAVL1,
ELF1, EPRS1, EWSR1, EXOSC10, EXOSC9, FASN, FASTKD5, FBL, FHIP2A, FIP1L1, FLII, FLJ22184, FLNA, FLNB, FUS, GAPDH, GAPVD1, GAR1, GCN1, GEN1, GIGYF2, GIT1, GIT2, GMNN, GSE1,
GTF2I, GTF3C1, GTF3C2, GTF3C3, GTF3C5, GTSE1, H1-10, H1-3, H2AC8, H2BC10, H4C16, HACD3, HADHA, HCFC1, HDAC1, HIP1R, HIRA, HK2, HNRNPA0, HNRNPA1, HNRNPA2B1, HNRNPA3, HNRNPAB, HNRNPC, HNRNPF,
HNRNPH2, HNRNPH3, HNRNPK, HNRNPL, HNRNPM, HNRNPR, HNRNPU, HNRNPUL2, HOOK2, HSP90AA1, HSP90AB1, HSP90B1, HSPA1A, HSPA1B, HSPA1L, HSPA2, HSPA5, HSPA6, HSPA8, HSPA9, HSPB1, HSPD1, IARS1, ILF2, ILF3,
IQGAP1, IRF2BPL, KDM1A, KHDRBS1, KIF14, KIF23, KIFC1, KPNA1, KPNB1, LARS1, LDHA, LDHB, LDLR, LMNA, LMNB1, LMNB2, LRRC1, LRRC59, MAD1L1, MAGED2, MAP4, MAP7, MARS1, MATR3, MDC1,
MKI67, MOCOS, MORC3, MORF4L1, MPHOSPH8, MSH2, MSH6, MTA2, MTDH, MVP, MYBBP1A, MYG1, MYH9, NAT10, NCOR1, NDRG1, NFATC2IP, NHP2, NOL6, NOL8, NOLC1, NONO, NOP2, NOP56, NOP58,
NOS1AP, NPM1, NUCLEOLIN, NUDC, NUDT21, NUMA1, NUP153, NUP210, OGDH, OSBPL3, PACS1, PALB2, PAPOLG, PARP1, PATL1, PCBP1, PCBP2, PDCD11, PGD, PGK1, PHF8, PKP3, PLEC, POLD1, POLR1A,
POLR1G, POLR2A, POLR2B, PPP1CC, PRDX1, PRKDC, PRPF40A, PRPF6, PRPF8, PRRC2A, PSMD2, PSME3, PSPC1, PTCD3, PUF60, PUM1, QPRT, RACGAP1, RAD50, RAD51, RAN, RANBP2, RANGAP1, RBBP8, RBM14,
RBM15, RBM25, RBM39, RBMXL1, RCN1, RCOR1, RELCH, RFC1, RFC2, RFC4, RFX7, RIF1, RPL11, RPL19, RPL28, RPL3, RPL6, RPL7, RPL7A, RPL8, RPLP0, RPN1, RPRD1A, RPRD1B, RPRD2,
RPS13, RPS18, RPS2, RPS27A, RPS3A, RPS4X, RPS4Y1, RPS8, RRBP1, RRN3, RRP1B, RXRB, SAFB, SART1, SCAF11, SCAF4, SCAF8, SCRIB, SEC16A, SEPTIN9, SF3B1, SF3B3, SFPQ, SKIC8, SLC25A3,
SLC25A4, SLTM, SLX4, SMARCA4, SMARCA5, SMARCC2, SMC1A, SMC3, SND1, SNRNP200, SPAG5, SPAG9, SPATS2, SPTAN1, SPTBN1, SRRM2, SRSF1, SSBP1, SYMPK, SYNCRIP, SYTL2, TACC3, TANC2, TARDBP, TASOR,
TASOR2, TBC1D2B, TCOF1, TGFBRAP1, THRAP3, TKT, TMPO, TOM1L1, TOP1, TOP2A, TOP2B, TOPBP1, TPP2, TPR, TRA2A, TRIM21, TRIM24, TRIM28, TRIP6, TRMT1L, TRRAP, TTF2, TUBA1B, TUBA1C, TUBA3E,
TUBB, TUBB3, TUBB4B, U2AF1, U2AF2, U2SURP, UBA1, UBE4A, UBN1, UBN2, UBR5, UBTF, UIMC1, VIM, VPS11, VPS18, VPS8, VTA1, WAPL, WDR33, WIZ, XPO4, XRCC6, ZC3H18, ZCCHC2,
ZFC3H1, ZNF143, ZNF148, ZNF326, ZNF76

Set: a-BARD1 (BARD1)
